# Nab1 (Ngfi-A binding protein 1)

Organism: Mus musculus
Source: TFLink, small- and large-scale evidence

Targets (4):
Egr1, Egr2, Ifngr1, Lhb
